# prostaglandin transmembrane transporter activity

Organism: Homo sapiens
Source: Gene Ontology annotations
Aspect: molecular function
Evidence codes: IBA biological aspect of ancestor; IDA direct assay; IEA electronic annotation; IMP mutant phenotype; TAS traceable author statement

Enables the transfer of prostaglandins from one side of a membrane to the other. A prostaglandin is any of a group of biologically active metabolites which contain a cyclopentane ring due to the formation of a bond between two carbons of a fatty acid. They have a wide range of biological activities.

Genes annotated directly (12):
- ABCC4 (ATP binding cassette subfamily C member 4 (PEL blood group)): enables, IMP PMID:15364914
- SLC22A1 (solute carrier family 22 member 1): enables, IDA PMID:11907186; IEA
- SLC22A11 (solute carrier family 22 member 11): enables, IDA PMID:11907186
- SLC22A2 (solute carrier family 22 member 2): enables, IDA PMID:11907186; IEA
- SLC22A6 (solute carrier family 22 member 6): enables, IDA PMID:11907186; IEA
- SLC22A7 (solute carrier family 22 member 7): enables, IDA PMID:11907186; IEA
- SLC22A8 (solute carrier family 22 member 8): enables, IDA PMID:11907186
- SLCO1B1 (solute carrier organic anion transporter family member 1B1): enables, IDA PMID:10873595
- SLCO2A1 (solute carrier organic anion transporter family member 2A1): enables, TAS; IBA; IEA
- SLCO2B1 (solute carrier organic anion transporter family member 2B1): enables, IDA PMID:10873595
- SLCO3A1 (solute carrier organic anion transporter family member 3A1): enables, IDA PMID:10873595
- SLCO4A1 (solute carrier organic anion transporter family member 4A1): enables, IDA PMID:10873595

Identifier: GO:0015132
Parent terms: is a icosanoid transmembrane transporter activity
